Set: regulation of stem cell population maintenance
Species: Homo sapiens
Database: Harmonizome dataset GO Biological Process Annotations 2025
Link: http://amigo.geneontology.org/amigo/term/GO:2000036
Set type: biological process
Association: gene-biological process associations from curated gene annotations
Measurement: association by literature curation

Genes (57):
- ACTL6A (actin like 6A)
- ACTL6B (actin like 6B)
- ARID1A (AT-rich interaction domain 1A)
- ARID4A (AT-rich interaction domain 4A)
- ARID4B (AT-rich interaction domain 4B)
- BCL7A (BAF chromatin remodeling complex subunit BCL7A)
- BCL7B (BAF chromatin remodeling complex subunit BCL7B)
- BCL7C (BAF chromatin remodeling complex subunit BCL7C)
- BICRA (BRD4 interacting chromatin remodeling complex associated protein)
- BICRAL (BICRA like chromatin remodeling complex associated protein)
- BRD9 (bromodomain containing 9)
- BRMS1L (BRMS1 like transcriptional repressor)
- CNOT1 (CCR4-NOT transcription complex subunit 1)
- CNOT2 (CCR4-NOT transcription complex subunit 2)
- CNOT3 (CCR4-NOT transcription complex subunit 3)
- DPF2 (double PHD fingers 2)
- DSG2 (desmoglein 2)
- ELAVL1 (ELAV like RNA binding protein 1)
- ESRRB (estrogen related receptor beta)
- HDAC1 (histone deacetylase 1)
- HDAC2 (histone deacetylase 2)
- HMGA2 (high mobility group AT-hook 2)
- ING1 (inhibitor of growth family member 1)
- ING3 (inhibitor of growth family member 3)
- KAT2A (lysine acetyltransferase 2A)
- LOXL2 (lysyl oxidase like 2)
- MYC (MYC proto-oncogene, bHLH transcription factor)
- NCOA3 (nuclear receptor coactivator 3)
- NODAL (nodal growth differentiation factor)
- OGT (O-linked N-acetylglucosamine (GlcNAc) transferase)
- PHF10 (PHD finger protein 10)
- POTEF (POTE ankyrin domain family member F)
- PTN (pleiotrophin)
- RBBP4 (RB binding protein 4, chromatin remodeling factor)
- RBBP7 (RB binding protein 7, chromatin remodeling factor)
- REST (RE1 silencing transcription factor)
- SAP130 (Sin3A associated protein 130)
- SAP30 (Sin3A associated protein 30)
- SAP30L (SAP30 like)
- SIN3A (SIN3 transcription regulator family member A)
- SINHCAF (SIN3-HDAC complex associated factor)
- SIRT6 (sirtuin 6)
- SMARCA2 (SWI/SNF related BAF chromatin remodeling complex subunit ATPase 2)
- SMARCA4 (SWI/SNF related BAF chromatin remodeling complex subunit ATPase 4)
- SMARCB1 (SWI/SNF related BAF chromatin remodeling complex subunit B1)
- SMARCC1 (SWI/SNF related BAF chromatin remodeling complex subunit C1)
- SMARCD1 (SWI/SNF related BAF chromatin remodeling complex subunit D1)
- SMARCE1 (SWI/SNF related BAF chromatin remodeling complex subunit E1)
- SS18 (SS18 subunit of BAF chromatin remodeling complex)
- SUDS3 (SIN3A corepressor complex component SDS3)
- TAF5L (TATA-box binding protein associated factor 5 like)
- TAF6L (TATA-box binding protein associated factor 6 like)
- TET1 (tet methylcytosine dioxygenase 1)
- WDR43 (WD repeat domain 43)
- WNT9B (Wnt family member 9B)
- ZC3H13 (zinc finger CCCH-type containing 13)
- ZNF706 (zinc finger protein 706)
